Organism: Homo sapiens
Source: ChEA3 tissue library, cervix
Content: genes co-expressed with the factor in samples of this tissue

Co-expressed genes (300):
USP12, ATG5, ZUP1, SMAD4, FEM1C, PAQR3, ZNRF2, DNAJB4, PRELID3B, LIN54, GPATCH11, FASTKD2, FOXN2, AFTPH, ZBTB21, CKS2, PWWP2A, RLF, KIF2A, ARPP19, PHACTR2, ZNF146, SEC24B, CSNK1G3, USPL1,
VRK2, LGALSL, MRPL50, UHMK1, REPS1, UBTD2, POC1B-GALNT4, SRP9, ADAP1, NANP, PHF6, PSMD12, DCK, SCAF4, RBBP8, ARL5B, CBL, ZC3H12C, TRIM36, NRAS, USP16, AP1AR, FKTN, ZFP69B, RIOK3,
ZFP91, UBE2K, SPRED2, MASTL, USP1, RPL9, RP11-761N21.2, FDX1, SOCS6, LRRC1, PLEKHF2, RPS25, USP38, BTBD10, NARS1, AK4, SIX1, B3GNT2, PHLPP1, SRPK2, NAA50, SMIM13, KDM1B, UBASH3B, RBM27,
STRN, MAP7D2, LPGAT1, HIPK1, RP11-110I1.5, POLR3G, CENPU, SLBP, ZNF799, MT2A, LRRC40, GMCL1, ZBTB18, BMI1, NUDT21, ULBP2, PLK2, SEC11C, TIPIN, PTS, ZNF700, PI4K2B, YWHAG, ETF1, C4orf46,
HSPH1, PAPOLA, ZNF165, CD2AP, MSANTD3, LYPLA1, NUP50, QRSL1, HOOK1, RP11-463D19.2, FAM110C, SERTAD2, SH3RF1, GNA13, DCUN1D1, DEK, BMP2K, CPOX, GAS2L3, TMED5, CISD2, ZFP69, PPP4R2, UBE2G1, ING2,
SACK1B, PIH1D2, LIG4, VN1R83P, SPAST, GPBP1, KBTBD8, MIER1, RPE, HIVEP2, ASAH2, DHDH, ZNF443, ARL13B, OXSR1, ANXA1, ZNF670, CDC7, CACUL1, TIGD4, DNAJA4, SF3B6, PGM2, LIN9, FBXO30,
CUL2, FAR1, PLK4, CRK, ZPLD1, FBXO45, SRP72, ZBTB2, M1AP, EZH2, LRRFIP1, KASH5, DESI2, CAPZA1, ZNF92, RPL39, USP53, MIS18A, HSP90AA1, LRIF1, SUGCT, SSX2IP, MTMR6, PPP1CC, AC006130.4,
ABI1, SIKE1, SNX4, LRRC58, AGFG1, PCNP, ZBTB43, PLS1, UTP18, RPS27A, ALKBH8, ARL6, AMD1, MEX3C, AKIRIN1, VTA1, GADD45A, CEP20, NUFIP1, UBE2R2, CDC73, TMX2P1, ZBED4, SRPK1, MYCBP,
CYCS, MZT1, GLO1, DPM1, RHEB, ZBTB24, HTR7, PAFAH1B2, MYEF2, PHF11, METTL25, DBF4, SNX3, MARCHF5, UBE2D3, DBNDD2, FPGT, RFXAP, RPS20, ZNF138, SLAIN2, CDK17, ENPP4, C22orf23, LYSMD3,
ARL4A, RYBP, TGIF2, PPTC7, FAM199X, DDX43, CTAGE15, ACTR2, AAGAB, MT1B, DNAJB6, FECH, UBA6, WAC, LNX2, RP11-140L24.4, SFR1, NRIP3, PPAT, G3BP2, IGHVIII-44, SERBP1, UBE2F, TRAF3, HIGD1A,
PATE2, CENPQ, RP11-561B11.2, MIMS1, C18orf54, RP11-157L3.11, CCNK, MIB1, CLINT1, HOXD8, RAD54B, RB1, METAP1, LZIC, PEX3, MBD2, NRIP1, C6orf62, YES1, TIPRL, EEF1AKMT2, CUL3, ZFAND2A, AL022067.1, SDAD1P1,
ATP6V1E2, VKORC1L1, KLHDC10, MTFR1, FEM1B, ASXL2, CDV3, ZNF582, WDFY1, ASAH2B, SPDYA, PGF, RRAS2, RRAGC, GGCT, UAP1, MAPRE1, CTD-3199J23.6, RPS18, TEX15, IFT74, BPGM, CCNY, NCK1, UBE2N

Transcription factor: ADNP2 (ADNP homeobox 2)
